gastrinoma
Danio rerio, Alliance of Genome Resources disease annotations

A neuroendocrine tumor that results in an overproduction of gastric acid.

Identifier: DOID:5577
Synonyms: gastrin cell tumour; Gastrinomas; Gastrin Producing Tumor; Gastrin-Producing Tumors; gastrin secreting tumor; malignant gastrinoma
Parent terms: is a neuroendocrine tumor; is a pancreatic endocrine carcinoma
Child terms with annotated genes: duodenal gastrinoma (1)
Evidence codes: IEA electronic annotation

Associated genes (6):
- slc2a2 (solute carrier family 2 member 2): marker via orthology, IEA based on SLC2A2 (Hsa)
- men1 (multiple endocrine neoplasia I): implicated via orthology, IEA based on MEN1 (Hsa)
- igf1rb (insulin like growth factor 1b receptor): marker via orthology, IEA based on IGF1R (Hsa)
- mgmt (O-6-methylguanine-DNA methyltransferase): implicated via orthology, IEA based on MGMT (Hsa)
- met (MET proto-oncogene, receptor tyrosine kinase): marker via orthology, IEA based on MET (Hsa)
- igf1ra (insulin like growth factor 1a receptor): marker via orthology, IEA based on IGF1R (Hsa)
